Organism: Homo sapiens
Source: Enrichr library BioPlex 2017
Set type: proteins that physically interact with the named protein or belong to its complex
Resource: http://bioplex.hms.harvard.edu/

Genes (23):
PLXNB2 CSPG5 PODXL2 GRAMD1B NRP1 SQSTM1 GRAMD1C GMCL1 IL27RA LYPD6 SNN EPHA7 CD276 CD320 GRAMD1A LRFN1 COLEC12 EHD1 ZPLD1 IGSF8 TMEM179B UFSP2 FGFR4

Set: TMX1
